# midbrain-hindbrain boundary development

Organism: Danio rerio
Source: FishEnrichr library Phenotype GeneRIF Predicted zscore
Set type: genes predicted for the term from their co-expression with genes already linked to it

Genes (74):
- ajuba (ajuba LIM protein)
- amotl2a (angiomotin like 2a)
- barx1 (BARX homeobox 1)
- boc (BOC cell adhesion associated, oncogene regulated)
- ccnd1 (cyclin D1)
- cd36 (CD36 molecule (CD36 blood group))
- cdon (cell adhesion associated, oncogene regulated)
- col4a5 (collagen type IV alpha 5 chain)
- col4a6 (collagen, type IV, alpha 6)
- cxcr4a (C-X-C motif chemokine receptor 4a)
- cyp3a65 (cytochrome P450, family 3, subfamily A, polypeptide 65)
- dcaf7 (ddb1 and cul4 associated factor 7)
- ddx39ab (DExD-box helicase 39Ab)
- dkc1 (dyskerin pseudouridine synthase 1)
- dlx1a (distal-less homeobox 1a)
- dlx2a (distal-less homeobox 2a)
- dvl2 (dishevelled segment polarity protein 2)
- elavl1a (ELAV like RNA binding protein 1a)
- elovl4b (ELOVL fatty acid elongase 4b)
- ephb4b (eph receptor B4b)
- ezh2 (enhancer of zeste 2 polycomb repressive complex 2 subunit)
- fabp2 (fatty acid binding protein 2, intestinal)
- fbl (fibrillarin rRNA 2'-O-methyltransferase)
- fezf2 (FEZ family zinc finger 2)
- fzd7a (frizzled class receptor 7a)
- fzd7b (frizzled class receptor 7b)
- gdf3 (growth differentiation factor 3)
- gli2a (GLI family zinc finger 2a)
- gpc4 (glypican 4)
- hapln1a (hyaluronan and proteoglycan link protein 1a)
- hcfc1a (host cell factor C1a)
- hdac1 (histone deacetylase 1)
- hes1 (hes family bHLH transcription factor 1)
- hey1 (hes related family bHLH transcription factor with YRPW motif 1)
- id1 (inhibitor of DNA binding 1, HLH protein)
- igf2bp1 (insulin like growth factor 2 mRNA binding protein 1)
- isl2a (ISL LIM homeobox 2a)
- lfng (LFNG O-fucosylpeptide 3-beta-N-acetylglucosaminyltransferase)
- lhx4 (LIM homeobox 4)
- mapk14a (mitogen-activated protein kinase 14a)
- meis3 (myeloid ecotropic viral integration site 3)
- mych (myelocytomatosis oncogene homolog)
- nipblb (NIPBL cohesin loading factor b)
- paics (phosphoribosylaminoimidazole carboxylase, phosphoribosylaminoimidazole succinocarboxamide synthetase)
- pcdh18b (protocadherin 18b)
- pdgfra (platelet-derived growth factor receptor, alpha polypeptide)
- pnn (pinin, desmosome associated protein)
- prim1 (DNA primase subunit 1)
- rac1a (Rac family small GTPase 1a)
- rarab (retinoic acid receptor, alpha b)
- rax (retina and anterior neural fold homeobox)
- ror2 (receptor tyrosine kinase-like orphan receptor 2)
- ryk (receptor like tyrosine kinase)
- sae1 (SUMO1 activating enzyme subunit 1)
- sfrp2 (secreted frizzled-related protein 2)
- six3b (SIX homeobox 3b)
- slc43a1a (solute carrier family 43 member 1a)
- smarca4a (SWI/SNF related BAF chromatin remodeling complex subunit ATPase 4a)
- smo (smoothened, frizzled class receptor)
- snai1a (snail family zinc finger 1a)
- snu13b (SNU13 homolog, small nuclear ribonucleoprotein b (U4/U6.U5))
- sox11a (SRY-box transcription factor 11a)
- sox11b (SRY-box transcription factor 11b)
- sox3 (SRY-box transcription factor 3)
- sox5 (SRY-box transcription factor 5)
- ssrp1a (structure specific recognition protein 1a)
- tbx2b (T-box transcription factor 2b)
- tfap2a (transcription factor AP-2 alpha)
- tp53 (tumor protein p53)
- ttk (ttk protein kinase)
- vsx1 (visual system homeobox 1 homolog, chx10-like)
- wdr43 (WD repeat domain 43)
- yap1 (Yes1 associated transcriptional regulator)
- znf503 (zinc finger protein 503)
